Gene set: ZNF32
Species: Homo sapiens
Database: Enrichr library Enrichr Submissions TF-Gene Coocurrence
Set type: genes that most often occur with a transcription factor in gene lists submitted by users
Resource: http://amp.pharm.mssm.edu/Enrichr

Genes (299):
ABCA1, ABCB1, ACTA2, ADD3, ADM, AHNAK, AKR1A1, AKR1C3, ALDOC, ANXA1, ANXA2, ARID5B, ARL4C, ASNS, ASS1, ATF3, ATF4, ATP1B1, ATP5MC2, ATP5PF, ATP5PO, ATP9A, AURKB, B2M, B3GNT2,
BCAT1, BCL6, BHLHE40, BIN1, BNIP3, BTG1, C12orf57, CAV1, CCL2, CCN1, CCN2, CCND1, CCND2, CCNG2, CD44, CD9, CDC42EP3, CDKN1A, CEBPB, CELSR1, CHEK2, CITED2, CKS2, CLU, COL1A1,
COL5A2, COLEC11, COMMD3, COX7B, COXFA4, CSTB, CTDSP2, CUEDC2, CXCL10, CXCL12, CYP1B1, DAD1, DBI, DDIT3, DDIT4, DDOST, DDR2, DHRS3, DLC1, DMAC1, DNPEP, DPYSL2, DUSP1, DUSP6, EEF1A1,
EEF1B2, EGR1, EMP1, EMP3, ENC1, EPRS1, ERRFI1, FABP5, FADS1, FANCA, FGFR1, FHL1, FHL2, FN1, FOS, FOXO1, FTH1, FTL, FZD2, GADD45A, GADD45B, GADD45G, GDF15, GLRX, GPI,
GPNMB, GPX4, H1-0, H1-2, HES1, HHAT, HINT1, HMOX1, HOOK1, HOOK2, HSPA8, HSPB1, HSPE1, HTRA1, ID1, ID2, ID3, IFI6, IFIT3, IFITM3, IGFBP3, IGFBP4, IGFBP7, IRF7, ITGA6,
ITM2C, IVNS1ABP, JUN, JUNB, KCTD15, KLF4, KLF6, LGALS1, LGALS3, LGALS3BP, LPAR1, LRIG1, MAGED1, MARCKSL1, MDK, MEIS2, MGLL, MLF2, MLLT11, MRPL24, MRPL33, MRPL34, MRPL40, MRPL41, MRPS12,
MRPS33, MRPS7, MRTFA, MXI1, MYC, NAP1L1, NCOA3, NDRG1, NDUFA1, NEURL1, NFIB, NFKBIA, NPC2, NREP, NRP1, NUPR1, OAT, OCIAD2, ODC1, OSER1, PBX1, PCBD1, PCDHB16, PDCD4, PDLIM1,
PDPK1, PFDN5, PFN2, PGF, PHGDH, PHLDA1, PHYH, PIGU, PIK3R1, PIM1, PITRM1, PKN1, PLIN2, PLK2, PLPP3, PMAIP1, PMEPA1, PMP22, POLR1B, POLR1G, PPA1, PRG2, PRKCSH, PRNP, PRSS23,
PSAP, PSAT1, PSMA7, PTP4A3, PXDN, PYGL, RAB31, RGCC, RGS2, RHOB, RND3, RPL11, RPL12, RPL13, RPL13A, RPL22, RPL23, RPL24, RPL26, RPL27, RPL27A, RPL3, RPL31, RPL34, RPL35,
RPL39, RPL5, RPL9, RPS14, RPS15A, RPS18, RPS21, RPS23, RPS24, RPS25, RPS27A, RPS27L, RPS29, RPS3, RPS5, RPS8, RPS9, RSL24D1, S100A10, S100A13, S100A4, S100A6, SAT1, SATB1, SELENOP,
SEM1, SERPINB8, SERPINE2, SERPINF1, SERPINH1, SGK1, SLC2A1, SLC7A5, SMAD7, SMIM29, SNRPD2, SOAT2, SOCS2, SOX4, SOX9, SPARC, SPRY2, STC2, STMN1, SULF2, TAGLN, TCEAL1, TCF4, TGFBI, THBS1,
TIMP1, TIMP2, TNS3, TOB1, TPM1, TRAF3, TRIB2, TRIB3, TSC22D1, TSC22D3, TUBA1A, TXNIP, UBL5, UQCR10, UQCRB, UQCRQ, VEGFA, VIM, VSIG2, XBP1, ZFP36L1, ZFP36L2, ZNF239, ZWINT
